Organism: Canis lupus familiaris
Source: Gene Ontology annotations
Aspect: biological process
Evidence codes: IBA biological aspect of ancestor; IEA electronic annotation

Genes annotated directly (4):
- ACR (acrosin): involved in, IBA; IEA
- IFTAP (intraflagellar transport associated protein): involved in, IBA; IEA
- SPESP1 (sperm equatorial segment protein 1): involved in, IEA; IBA
- TNP2 (transition protein 2): involved in, IBA; IEA

Genes annotated directly: involved in, IEA (5):
ABHD2, ADCY3, PRND, SYT8, TRIM36

Further genes annotated to more specific terms (6):
EQTN, FER1L5, RAB3A, RIMS1, SYT6, ZP4

GO term: acrosome reaction
The discharge, by sperm, of a single, anterior secretory granule following the sperm's attachment to the zona pellucida of the oocyte. The process begins with the fusion of the outer acrosomal membrane with the sperm plasma membrane and ends with the exocytosis of the acrosomal contents into the zona pellucida.
Identifier: GO:0007340
Parent terms: is a reproductive process; part of single fertilization
Child terms with annotated genes: membrane fusion involved in acrosome reaction (1); acrosomal vesicle exocytosis (5)
